Organism: Mus musculus
Source: Gene Ontology annotations
Aspect: biological process
Evidence codes: IBA biological aspect of ancestor; IEA electronic annotation; IMP mutant phenotype; ISO sequence orthology

Genes annotated directly (5):
- Ttbk2 (tau tubulin kinase 2): involved in, IEA; ISO
- Abhd17c (abhydrolase domain containing 17C): involved in, IMP (happens during axonogenesis; has input UniProtKB:Q63560) PMID:28521134; IBA
- Map1a (microtubule-associated protein 1 A): involved in, IMP (occurs in Purkinje cell; occurs in Purkinje cell layer of cerebellar cortex; occurs in dendritic microtubule; occurs in somatodendritic compartment; has input Dlg2) PMID:25788676
- Abhd17a (abhydrolase domain containing 17A): involved in, IBA; ISO; IEA
- Abhd17b (abhydrolase domain containing 17B): involved in, IMP (happens during axonogenesis; has input UniProtKB:Q63560) PMID:28521134; IBA

GO term: negative regulation of protein localization to microtubule
Any process that stops, prevents or reduces the frequency, rate or extent of protein localization to microtubule.
Identifier: GO:1902817
Synonyms: down regulation of protein localisation to microtubule; down regulation of protein localization to microtubule; down-regulation of protein localisation to microtubule; down-regulation of protein localization to microtubule; downregulation of protein localisation to microtubule; downregulation of protein localization to microtubule
Parent terms: is a regulation of protein localization to microtubule; is a negative regulation of protein localization
Regulates: negatively regulates protein localization to microtubule
